mesodermal cell differentiation
Homo sapiens, Harmonizome dataset GO Biological Process Annotations 2025

The process in which a relatively unspecialized cell acquires the specialized features of a mesoderm cell. (Gene Ontology, GO_0048333)

Link: http://amigo.geneontology.org/amigo/term/GO:0048333
Set type: biological process
Association: gene-biological process associations from curated gene annotations
Measurement: association by literature curation

Genes (9):
- ITGB4 (integrin subunit beta 4)
- HMGA2 (high mobility group AT-hook 2)
- ITGA3 (integrin subunit alpha 3)
- KDM6B (lysine demethylase 6B)
- ITGB1 (integrin subunit beta 1)
- ITGA8 (integrin subunit alpha 8)
- BMP4 (bone morphogenetic protein 4)
- ITGB3 (integrin subunit beta 3)
- ITGA2 (integrin subunit alpha 2)
